Organism: Xenopus tropicalis
Source: Gene Ontology annotations
Aspect: biological process
Evidence codes: IBA biological aspect of ancestor; IEA electronic annotation; ISS sequence or structural similarity

Genes annotated directly (7):
- ampd1 (adenosine monophosphate deaminase 1): acts upstream of or within, IEA
- ampd2 (adenosine monophosphate deaminase 2): acts upstream of or within, IEA
- ampd3 (adenosine monophosphate deaminase 3): acts upstream of or within, IEA
- flcn (folliculin): acts upstream of or within, ISS
- foxo1 (forkhead box O1): acts upstream of or within, ISS PMID:22510882
- pm20d1 (peptidase M20 domain containing 1): acts upstream of or within, ISS
- tsku (tsukushi, small leucine rich proteoglycan): acts upstream of or within, ISS

Genes annotated directly: involved in, IBA (6):
ppard, pprc1, metrnl, ppargc1b, ppargc1a, gpr82

Further genes annotated to more specific terms (1):
gdf15

GO term: energy homeostasis
Any process involved in the balance between food intake (energy input) and energy expenditure.
Identifier: GO:0097009
Parent terms: is a multicellular organismal-level homeostasis
Child terms with annotated genes: response to dietary excess (1)
